Recurrent bronchiolitis
Homo sapiens, Human Phenotype Ontology gene annotations

An increased susceptibility to bronchiolitis as manifested by a history of recurrent bronchiolitis.

Identifier: HP:0100501
Parent terms: is a Unusual bronchiolitis

Genes with this phenotype in their diseases (3):
- EGFR (epidermal growth factor receptor): inflammatory skin and bowel disease, neonatal, 2 (OMIM:616069)
- FCHO1 (FCH and mu domain containing endocytic adaptor 1): immunodeficiency 76 (OMIM:619164, 2/5)
- SCNN1A (sodium channel epithelial 1 subunit alpha): bronchiectasis with or without elevated sweat chloride 2 (OMIM:613021, 1/1)
